# Medullary Sponge Kidney

Organism: Mus musculus
Source: Rat Genome Database disease ontology annotations
Evidence codes: IMP mutant phenotype

A non-hereditary KIDNEY disorder characterized by the abnormally dilated (ECTASIA) medullary and inner papillary portions of the collecting ducts. These collecting ducts usually contain CYSTS or DIVERTICULA filled with jelly-like material or small calculi (KIDNEY STONES) leading to infections or obstruction. It should be distinguished from congenital or hereditary POLYCYSTIC KIDNEY DISEASES.

Genes annotated directly (1):
- Pkhd1 (polycystic kidney and hepatic disease 1): IMP PMID:30600684

Identifier: DOID:9002851
Synonyms: Cacchi Ricci Disease; Cacchi Ricci Syndrome; Medullary Sponge Kidneys; Precalyceal Canalicular Ectasia; Precalyceal Canalicular Ectasias; Sponge Kidney
Parent terms: is a cystic kidney disease
